Organism: Homo sapiens
Source: miEAA, miRPathDB GO Biological process mature

microRNAs (13):
hsa-miR-204-5p, hsa-miR-34c-5p, hsa-miR-518c-3p, hsa-miR-152-3p, hsa-miR-21-5p, hsa-miR-6763-5p, hsa-miR-130a-3p, hsa-miR-19a-3p, hsa-miR-3150a-3p, hsa-miR-543, hsa-miR-206, hsa-miR-22-3p, hsa-miR-196b-5p

microRNA set: negative regulation of developmental growth
